microRNA set: mt-Nd2
Species: Mus musculus
Database: miEAA, NPInter mature

microRNAs (1):
- mmu-miR-33-3p
